Epor (erythropoietin receptor)
Mus musculus, TFLink, small- and large-scale evidence

Targets (1):
- Cish (cytokine inducible SH2-containing protein)
